Organism: Homo sapiens
Source: DisGeNET, all sources
Class: Finding

Score 0.1 to 0.3 (6):
BPTF, MTM1, SMS, B4GALT7, RNASEH2B, VPS13B

Disease: Slender toe
UMLS: C4021168
